congenital stationary night blindness autosomal dominant 2
Mus musculus, Alliance of Genome Resources disease annotations

A congenital stationary night blindness characterized by autosomal dominant inheritance that has material basis in heterozygous mutation in the PDE6B gene on chromosome 4p16.

Identifier: DOID:0110863
Synonyms: congenital stationary night blindness, Rambusch type; CSNBAD2
Parent terms: is a congenital stationary night blindness; is a autosomal dominant disease
Evidence codes: IEA electronic annotation; TAS traceable author statement

Associated genes (1):
- Pde6b (phosphodiesterase 6B, cGMP, rod receptor, beta polypeptide): implicated, TAS (Pde6b<rd1-3H>) PMID:11929848; TAS (Pde6b<rd1>) PMID:16576828; TAS (Pde6b<rd1-2J>); 5 more | implicated via orthology, IEA based on PDE6B (Hsa)
